# negative regulation of dendrite development

Organism: Homo sapiens
Source: Harmonizome dataset GO Biological Process Annotations 2015
Set type: biological process

Any process that stops, prevents, or reduces the frequency, rate or extent of dendrite development. (Gene Ontology, GO_2000171)

Genes (14):
PTEN TLX2 SEZ6 EFNA1 SRGAP2C CIT NGEF RAPGEF2 KIAA0319 GORASP1 DCC PLK2 GSK3B YWHAH

Link: http://amigo.geneontology.org/amigo/term/GO:2000171
